regulation of adenylate cyclase-activating G protein-coupled receptor signaling pathway
Homo sapiens, Harmonizome dataset GO Biological Process Annotations 2025

Link: http://amigo.geneontology.org/amigo/term/GO:0106070
Set type: biological process
Association: gene-biological process associations from curated gene annotations
Measurement: association by literature curation

Genes (13):
- PDE3B (phosphodiesterase 3B)
- MGRN1 (mahogunin ring finger 1)
- MRAP (melanocortin 2 receptor accessory protein)
- GSK3A (glycogen synthase kinase 3 alpha)
- PDE2A (phosphodiesterase 2A)
- PRKCA (protein kinase C alpha)
- APLP1 (amyloid beta precursor like protein 1)
- PDE4D (phosphodiesterase 4D)
- NANOS1 (nanos C2HC-type zinc finger 1)
- POMC (proopiomelanocortin)
- MRAP2 (melanocortin 2 receptor accessory protein 2)
- RACK1 (receptor for activated C kinase 1)
- PDE3A (phosphodiesterase 3A)
